GO term: retinoic acid receptor signaling pathway
Species: Homo sapiens
Database: Gene Ontology annotations
Description: A nuclear receptor-mediated signaling pathway initiated by a retinoic acid binding to an intracellular receptor of the nuclear receptor protein family, and ending with regulation of a downstream cellular process, e.g. transcription.
Identifier: GO:0048384
Synonyms: nuclear receptor-mediated retinoic acid signaling pathway; RAR signaling pathway; retinoic acid receptor signalling pathway
Parent terms: is a hormone-mediated signaling pathway; is a nuclear receptor-mediated signaling pathway
Aspect: biological process
Evidence codes: IBA biological aspect of ancestor; IC inferred by curator; IDA direct assay; IEA electronic annotation; IMP mutant phenotype; ISS sequence or structural similarity

Genes annotated directly (14):
- RARB (retinoic acid receptor beta): involved in, IEA; IBA
- RARA (retinoic acid receptor alpha): involved in, IMP PMID:17538076; IDA PMID:19917671; IDA PMID:2825025; IEA; 1 more
- RXRA (retinoid X receptor alpha): involved in, IDA PMID:1309942; IMP PMID:17538076; IDA PMID:9267036; IBA
- ESRRG (estrogen related receptor gamma): involved in, IEA
- NR1H2 (nuclear receptor subfamily 1 group H member 2): involved in, IEA
- RARG (retinoic acid receptor gamma): involved in, IDA PMID:17943189; IEA; IBA
- VDR (vitamin D receptor): involved in, IMP PMID:28698609
- ACTN4 (actinin alpha 4): involved in, IDA PMID:22351778
- SP100 (SP100 nuclear body protein): involved in, IC PMID:11313457
- PPARG (peroxisome proliferator activated receptor gamma): involved in, IDA PMID:16239304
- NCOA3 (nuclear receptor coactivator 3): involved in, IDA PMID:9267036
- PTF1A (pancreas associated transcription factor 1a): involved in, IEA
- TBX1 (T-box transcription factor 1): involved in, ISS
- SNW1 (SNW domain containing 1): involved in, IDA PMID:19934264

Genes annotated directly: involved in, IBA (4):
RXRB, RXRG, THRA, THRB

Complexes and other annotated entities (1):
- RXRalpha-RXRalpha retinoic acid receptor complex: involved in, IDA PMID:1309942
